Organism: Mus musculus
Source: MSigDB 2026.2.Mm, Mammalian Phenotype Ontology

Members (849):
2700049A03Rik, 3425401B19Rik, Aars1, Abca1, Abca3, Abcb4, Abcc9, Abi1, Ace2, Ache, Ackr3, Acsl5, Acta2, Actg1, Actn4, Acvrl1, Adam17, Adam19, Adamts1, Adamts3, Adamtsl2, Adar, Adcy9, Adgra2, Adgrg6,
Adgrl4, Adig, Adipoq, Adm, Adora3, Adtrp, Aggf1, Agt, Agtr2, Agtrap, Aip, Akap12, Aldh2, Alg3, Alkbh1, Aloxe3, Alpk3, Alpl, Amot, Ankrd17, Anp32b, Anxa7, Ap1m1, Ap3b1, Ap4e1,
Apaf1, Apbb2, Apc, Apob, Apoe, App, Aqp3, Arf6, Arhgap28, Arhgap31, Arid1a, Arid2, Arid3a, Arid4a, Arnt, Arpin, Arsb, Arv1, Ash1l, Asxl3, Ate1, Atox1, Atp11a, Atp1b1, Atp2a2,
Atp6ap2, Atp7a, Aurkb, Avpr1a, Awat2, B3gnt6, Baiap2, Bicra, Birc6, Blm, Bloc1s2, Bltp1, Bltp2, Bmp10, Bmpr2, Braf, Brap, Brd2, Btaf1, C1galt1, C1galt1c1, C9orf72, Cacna1c, Cacna1s, Calca,
Capn2, Capns1, Carm1, Cars2, Casp8, Casp9, Casz1, Cav1, Cbfb, Cc2d2a, Ccdc134, Ccdc186, Ccdc85c, Cckbr, Ccl2, Ccm2, Ccn1, Ccr2, Cd109, Cd2bp2, Cd36, Cdh26, Cdk13, Cdk5rap3, Cdon,
Cela2a, Cep290, Cep41, Cep97, Cert1, Ces1a, Cfap53, Cfap54, Cfh, Cflar, Cgn, Chd2, Chd7, Chrd, Chrnb1, Chtop, Cited2, Ckmt2, Clcnkb, Cldn12, Clec1b, Clec5a, Clic5, Cnnm2, Cog6,
Col11a2, Col18a1, Col1a1, Col1a2, Col2a1, Col4a1, Col4a2, Col4a3, Colgalt1, Commd9, Cox6a2, Cpt2, Crebbp, Crhr1, Crim1, Crk, Crx, Csk, Csmd3, Csnk2a1, Ctnnb1, Cul7, Cwc22, Cx3cr1, Cxadr,
Cxcl12, Cxcr4, Cybb, Cycs, Cyp11a1, Cyp19a1, Cyp4a14, Cyp51, Dact1, Dcbld2, Ddah1, Ddx3x, Des, Det1, Diaph2, Dis3l2, Dlg5, Dll1, Dll4, Dlx3, Dmd, Dnase1l2, Dnm1, Dnm1l, Dnmt3b,
Dpp4, Dsg2, Dzank1, Dzip1, Dzip1l, E2f4, E2f5, Ecscr, Ecsit, Ednrb, Eef1d, Efemp2, Efna5, Efnb2, Egfr, Eif4b, Eif4ebp3, Eif4h, Eln, Elp2, Eng, Enkur, Enpp2, Entpd1, Ep300,
Epas1, Epcam, Epha3, Erbb2, Erbb3, Erbb4, Erg, Esr1, Esrp1, Evc2, F10, F13a1, F2, F2r, F3, F5, F7, F9, Fadd, Faf2, Faim, Fam120b, Fam53b, Fanca, Fas,
Fbln1, Fbln5, Fbn1, Fbxl5, Fbxo41, Fbxo42, Fbxw7, Fcer1g, Fendrr, Fermt3, Fes, Ffar2, Fga, Fgf10, Fgf16, Fgfr2, Fgg, Fgl2, Fgr, Fkbp1a, Fli1, Flna, Flrt2, Flt1, Flt4,
Flvcr1, Fn1, Fnip1, Fos, Foxc1, Foxc2, Foxe3, Foxf1, Foxm1, Foxp1, Foxp3, Foxs1, Fras1, Frem2, Fryl, Fshr, Fubp1, Fut8, Fuz, Fzd4, Fzd5, G3bp1, G6pdx, Gab1, Gata3,
Gata4, Gata5, Gba1, Gdf11, Gdpd5, Gfi1b, Ggcx, Gipc1, Git1, Gjc1, Gldc, Gli3, Glmn, Glrb, Glrx3, Gna13, Gne, Golt1b, Got2, Gpr4, Grb2, Grem2, Grhl3, Grin1, Grip1,
Gsn, Gt(ROSA)26Sor, Gtf2i, Gtf2ird1, Gulo, Gxylt1, Gys1, Hacd2, Hacd3, Hadha, Hand1, Hand2, Hcn1, Hdac7, Hdac8, Heg1, Hells, Hgf, Hhat, Hif1a, Hmg20a, Hnrnpd, Hopx, Hsf2, Hspa5,
Hspg2, Hycc1, Hydin, Idua, Ifnar1, Ift122, Ift140, Ift172, Ift46, Ift52, Igf2r, Ikbkb, Ikbkg, Il18, Il2, Il6st, Inha, Ino80c, Inpp5d, Inpp5e, Ins2, Invs, Itga2b, Itga4, Itga7,
Itga9, Itgav, Itgb1, Itgb3, Itgb8, Jag1, Jam3, Jarid2, Jun, Jup, Kank4, Kat2a, Kat6a, Kcng2, Kcnh2, Kcnj13, Kcnj8, Kcnk6, Kctd1, Kdf1, Kdm2b, Kdm3a, Kdm3b, Kidins220, Kif1b,
Kif27, Kif6, Kifbp, Kirrel1, Kitl, Kl, Klf2, Klf3, Klk1, Klkb1, Kmt2a, Kpna1, Kras, Krt14, Krt18, Krt8, Lama4, Lamc1, Lats1, Lats2, Lemd2, Lep, Lepr, Lif, Llgl1,
Lmf1, Lox, Lpar1, Lpar4, Lpcat1, Lrig3, Lrp1, Lrp5, Lrp6, Lrsam1, Lsr, Lum, Lyplal1, Lyve1, Lyz2, Lztr1, M6pr, Mafb, Man1a2, Man2a1, Map2k4, Map3k7, Map3k8, Map3k9, Mapk1,
Mapk14, Mapk7, Mas1, Mb, Mbd4, Mbd6, Mdc1, Mdfic, Mecom, Mecr, Med30, Meis1, Meis2, Memo1, Men1, Mgat1, Mgat2, Mgp, Mgrn1, Mia3, Mib1, Mllt10, Mlst8, Mlycd, Mmp10,
Mmut, Morc2a, Mrgprd, Mrtfb, Msi1, Msi2, Mttp, Muc13, Muc2, Mus81, Myb, Mybpc3, Mybphl, Mycn, Myd88, Myh10, Myh6, Myo10, Myo18b, Myo1e, Naa10, Naca, Nalcn, Ndufs4, Nedd4,
Nek1, Nek8, Nek9, Neurl4, Nf1, Nfatc1, Nfe2, Nfe2l2, Ngfr, Nhlh2, Nkx2-1, Nkx2-5, Nlrp6, Nme5, Nmnat2, Nog, Nos1, Nos2, Nos3, Notch2, Notch3, Npas2, Nphs2, Nppa, Npr1,
Npr2, Npr3, Nprl3, Nr1d1, Nr1h3, Nr2f2, Nr3c2, Nrg1, Nsdhl, Nsg1, Nt5e, Ntf3, Ntrk3, Nubp2, Nxn, Odad3, Opa1, Osr1, Ovol2, Parl, Parva, Pcbp2, Pccb, Pcnt, Pcsk5,
Pdcd1, Pdgfa, Pdgfb, Pdgfc, Pdgfra, Pdgfrb, Pdlim3, Pdpn, Pfdn1, Pfkfb4, Pglyrp1, Pglyrp2, Pglyrp3, Pglyrp4, Pgp, Phgdh, Pik3ca, Pilra, Pkd1, Pkd2, Pknox1, Pkp2, Pla2g2e, Pla2g4a, Plat,
Platr4, Plcg2, Pld4, Plec, Plg, Plod1, Plod3, Plpp3, Plvap, Plxnd1, Pmm2, Pnpla6, Polb, Por, Ppargc1a, Ppp1r13b, Ppp1r13l, Ppp1r35, Prdm1, Prdx6, Prkg1, Prl8a2, Prmt7, Proc, Pros1,
Prox1, Prrc2b, Psd3, Psen1, Psen2, Pskh1, Psmf1, Psph, Ptger3, Ptger4, Ptgs1, Pth1r, Ptk2, Ptov1, Ptpn11, Ptpn9, Pygo2, Rabl2, Rad17, Raf1, Rala, Ramp2, Rap1b, Rapgef1, Rasa3,
Rasip1, Rb1cc1, Rbbp4, Rbm20, Rbm22, Rbm45, Rbp4, Rbpms, Rdh10, Reck, Rela, Relb, Rexo1, Rgs4, Rhbdf1, Rheb, Rhoj, Rit1, Rnaseh2b, Robo2, Rock2, Rpgrip1l, Rsad2, Rspo2, Rspo3,
Rtel1, Runx1, Runx1t1, Rxra, Ryk, S100a1, S1pr1, Samd1, Scg5, Scnn1b, Sdc2, Sec23a, Selp, Sema3d, Serpinc1, Serpine1, Setd5, Sgpl1, Sh3pxd2b, Shb, Six1, Ski, Slc12a2, Slc13a4, Slc14a2,
Slc23a2, Slc25a20, Slc26a9, Slc31a1, Slc39a9, Slc4a4, Slc8a1, Slit3, Slitrk5, Slk, Smad5, Smad6, Smad7, Smarcd3, Smg1, Smg5, Smg9, Smo, Snai2, Socs7, Sos1, Sox18, Sox4, Sp2, Spi1,
Spp1, Sptbn1, Spty2d1, Ss18, Ssr2, Stim1, Stk11, Stk39, Strn3, Stxbp1, Stxbp5l, Suco, Sufu, Sulf1, Syk, Synm, Szt2, T, Tab1, Tab2, Tax1bp1, Tbc1d20, Tbc1d32, Tbk1, Tbp,
Tbr1, Tbx20, Tbx3, Tbx4, Tbx6, Tcf21, Tcf7l1, Tctn1, Tdg, Tek, Tent5c, Tfpi, Tgfb1, Tgfb3, Tgfbr1, Tgfbr2, Tgfbr3, Thbs1, Thbs2, Ticam1, Tie1, Timp1, Timp4, Tiparp, Tll1,
Tlr2, Tlr4, Tm2d3, Tmem100, Tmem131, Tmem145, Tmem163, Tmem17, Tmem216, Tmem94, Tmod1, Tmsb4x, Tnf, Tnfrsf21, Tnnc1, Tnnt3, Tnrc18, Tns1, Togaram1, Tom1l2, Tonsl, Tph1, Traf2, Traf7, Trappc9,
Trem2, Treml1, Trim54, Trim71, Trp53, Trp53bp1, Trp53bp2, Trp63, Trp73, Trpv1, Tsc2, Tspan12, Ttn, Tuba1a, Tulp3, Twist1, Twsg1, Txnrd2, Ube3b, Ube3c, Ube4b, Ubp1, Ubr2, Ufsp2, Ugp2,
Ulk4, Urm1, Usb1, Usp18, Vac14, Vangl2, Vars2, Vcan, Vegfa, Vegfc, Vezf1, Vgll4, Vhl, Vipr1, Vkorc1, Vps25, Vps36, Vps4b, Vstm2a, Vwf, Wasf2, Wdcp, Wdr27, Wdr4, Wdr91,
Wnk1, Wnt7b, Wt1, Wwtr1, Xiap, Xirp2, Xpo1, Xpo5, Ybx1, Ypel3, Zbtb20, Zc3h11a, Zc3h4, Zdhhc16, Zeb1, Zfand5, Zfp300, Zfp36l2, Zfp385a, Zfp950, Zfpm2, Zhx3, Zic2, Znhit6

Gene list: MP_ABNORMAL_BLOOD_CIRCULATION
failure or atypical movement in the flow of blood from the heart to the vasculature and back to the heart
Exact source: MP:0002128
